Organism: Escherichia coli K-12
Source: Gene Ontology annotations
Aspect: molecular function
Evidence codes: IEA electronic annotation

Genes annotated directly: enables, IEA (7):
- fucI (L-fucose isomerase)
- rpiB (allose-6-phosphate isomerase/ribose-5-phosphate isomerase B)
- kduI (5-dehydro-4-deoxy-D-glucuronate isomerase)
- ulaE (L-ribulose-5-phosphate 3-epimerase UlaE)
- sgbU (putative L-xylulose 5-phosphate 3-epimerase)
- araA (L-arabinose isomerase)
- lsrG ((4S)-4-hydroxy-5-phosphonooxypentane-2,3-dione isomerase)

Further genes annotated to more specific terms (15):
- rhaA (L-rhamnose isomerase)
- yihS (sulfoquinovose isomerase)
- gutQ (D-arabinose 5-phosphate isomerase GutQ)
- uxaC (D-glucoronate/D-galacturonate isomerase)
- xylA (xylose isomerase)
- trpC (fused indole-3-glycerol phosphate synthase/phosphoribosylanthranilate isomerase)
- manA (mannose-6-phosphate isomerase)
- agaI (putative deaminase AgaI)
- hisA (1-(5-phosphoribosyl)-5-)
- ygbM (putative 2-oxo-tetronate isomerase YgbM)
- tpiA (triose-phosphate isomerase)
- hyi (hydroxypyruvate isomerase)
- kdsD (D-arabinose 5-phosphate isomerase KdsD)
- rpiA (ribose-5-phosphate isomerase A)
- pgi (glucose-6-phosphate isomerase)

GO term: intramolecular oxidoreductase activity, interconverting aldoses and ketoses
Catalysis of an oxidation-reduction (redox) reaction in which the hydrogen donor and acceptor, which is an aldose or a ketose, are the same molecule, and no oxidized product appears.
Identifier: GO:0016861
Synonyms: intramolecular isomerase activity, interconverting aldoses and ketoses
Parent terms: is a intramolecular oxidoreductase activity
Child terms with annotated genes: (4S)-4-hydroxy-5-phosphonooxypentane-2,3-dione isomerase activity (1); 1-(5-phosphoribosyl)-5-[(5-phosphoribosylamino)methylideneamino]imidazole-4-carboxamide isomerase activity (1); glucose-6-phosphate isomerase activity (2); mannose-6-phosphate isomerase activity (1); phosphoribosylanthranilate isomerase activity (1); ribose-5-phosphate isomerase activity (2); triose-phosphate isomerase activity (1); 4-deoxy-L-threo-5-hexosulose-uronate ketol-isomerase activity (1); L-arabinose isomerase activity (1); L-fucose isomerase activity (1); L-rhamnose isomerase activity (1); D-allose 6-phosphate isomerase activity (1); arabinose isomerase activity (1); glucuronate isomerase activity (1); hydroxypyruvate isomerase activity (2); xylose isomerase activity (1); arabinose-5-phosphate isomerase activity (2); galactosamine-6-phosphate isomerase activity (1); mannose isomerase activity (1); sulfoquinovose isomerase activity (1)
